ASCL4 (achaete-scute family bHLH transcription factor 4)
Homo sapiens, ChEA3 tissue library, urinary

Content: genes co-expressed with the factor in samples of this tissue

Co-expressed genes (300):
HEPACAM2 PVALB GPRC6A KLK15 SIX6 KLK3 SLC38A8 TRGC1 LHX9 FOXI1 INPP5J LAMB4 INSYN1 PSKH2 RHCG DMRT2 AVPR1A MUC20P1 GALNT17 OXGR1 CFTR ERP27 UBE2QL1 ATP6V0D2 CLNK
ODAD3 PGGHG PACRG PSG5 CPXM2 MARCHF11 CPLX1 KIT CEND1 KLK1 PSG9 OR13E1P AC005077.14 TMEM38A PLA2G4F DUSP15 SLC16A11 LHFPL7 OR13J1 SLC26A7 RHBG CKMT1A SYT13 ATP6V0A4 TLX2
ATP6AP2 SORCS2 OR1N1 CPT1B SCIN MUC20 LIN7A RP11-748L13.2 LL0XNC01-37G1.2 ENTPD2 MMP26 C3orf18 CA2 RCAN2 RTL9 PIP STAP1 SYT17 HAGHL NKX6-1 OR51A4 ARAP1 CEL STAC2 TMEM213
CTB-31C7.3 WFDC2 CTD-2021A8.3 KRTAP5-3 NRG3 HCN2 PRKCD LRRTM1 SNTB1 KLK4 CA12 HSD11B2 LYNX1 MAG OR51F5P MYRIP SLC49A3 ATP6V1A RP3-474G15.1 CTNNA2 CHCHD10 ATP6V1B1 ENTREP1 SRRM3 RP11-299H22.3
RP11-380D15.2 TP53INP2 PLA2G6 SYNGR3 ANKRD29 ATP6V1G3 OR1L8 RP11-690G19.4 TMEM8B POU2AF3 ARL6 KLK2 RNF152 SPMIP6 CALHM4 ATP2B2 SCNN1A DNASE1 TBC1D1 PYY HYAL1 NDUFA6 GCGR KIF13B ODAM
GAS2L1 TBC1D14 CTD-2651B20.2 ACSS3 KCNQ1 COQ10A FAM13C NHLRC4 VEGFB FABP3 CRACR2B CLCNKB EEF1A1P11 COX7A1 ACO2 EBF2 YBX2 PPM1L GBA2 ZDHHC23 OTUD7A MC3R OXCT1 GRPEL2P2 NAT16
ATP6AP1 DMTN ATP6V1C2 ACSS1 CYP39A1 TBC1D24 PLEKHB1 TFCP2L1 STIM1 RP4-738P15.4 BSND SLC25A4 ACAT1 SHOC1 CPT1A OR51G2 TOM1 COQ9 ABCA2 MTATP6P24 MAP1LC3A RP11-136I13.2 SYT7 OGDHL PDE4A
RP11-622J9.1 ATP6V0C TEX264 OR51S1 ME3 SCAMP5 BAIAP3 GADD45G BSG PPP2R5A ATP6V1H SLC4A1 EPOR CMTM4 SMIM12P1 MMP24 FGF9 SPTBN4 CYP3A7-CYP3A51P AMPD3 DAB2IP EIF1P2 FBXL16 PFKM F7
NAPA C16orf89 CDIP1 ATP6V1E1 B4GALNT3 VN1R53P RILP GSTK1 OR51T1 RP11-459D22.1 RP11-326A19.5 TMEM143 TTLL6 ST8SIA5 AC119403.1 SPATA25 PYGM TCTA GOT2 NPTN AUH CPQ FBXL9P PRR5 FAM222A
KIF21A DNAJC4 FBXO44 GNG7 TRIM50 SMIM5 LONRF2P2 MCRIP2 CLLU1-AS1 CAPZA3 FAM13A POU6F1 CRIPTOP4 CTSD ACADS PGAP6 SGSM1 ERLN GRB14 CGNL1 OR51A8P SLC25A23 TPST2 BCKDHA ULK3
LTK FBXO7 SLC2A12 ATP6V0B CRY2 CKMT1B LARGE2 SSC4D SDC2 GOT1 ISCU NNT PLEKHB2 CERS4 SPX LL0XNC01-16G2.1 BCL2L13 APLP2 GRAMD4 MGLL ILDR1 PXK ACAD10 SLC52A3 SLC43A2
NSUN7 COX7B AC002984.2 LYSMD2 FXYD2 ISCA1 DEFB1 ACSBG2 PARP3 RP11-404K5.2 ZDHHC1 TNIK PIGQ ARNT2 SH3TC1 TSPAN9 TEF RALGPS1 KRTAP5-8 OR52Y1P EFHD1 CWH43 PCNPP4 CYCS CTSA
